Organism: Drosophila melanogaster
Source: Gene Ontology annotations
Aspect: biological process
Evidence codes: IGI genetic interaction; IMP mutant phenotype

Genes annotated directly (6):
- Mbs (Myosin binding subunit): involved in, IMP PMID:15075368
- pAbp (poly(A) binding protein): involved in, IGI with pAbp PMID:18271626
- neur (neuralized): involved in, IMP PMID:15113404
- Nct (Nicastrin): involved in, IMP PMID:16145661
- sty (sprouty): involved in, IGI with csw PMID:16481357
- csw (corkscrew): involved in, IMP PMID:16481357

Further genes annotated to more specific terms (5):
- Kr-h1 (Kruppel homolog 1)
- Dlip3 (Dorsal interacting protein 3)
- mbt (mushroom bodies tiny)
- oc (ocelliless)
- N (Notch)

GO term: regulation of compound eye photoreceptor development
Any process that modulates the frequency, rate or extent of compound eye photoreceptor development.
Identifier: GO:0045314
Parent terms: is a regulation of eye photoreceptor cell development; part of regulation of photoreceptor cell differentiation
Regulates: regulates compound eye photoreceptor development
Child terms with annotated genes: positive regulation of compound eye photoreceptor development (2); negative regulation of compound eye photoreceptor development (3)
